Organism: Homo sapiens
Source: miRecords validated targets

Validated targets (67):
- SEPTIN2: PMID 15685193
- ADAM9 (ADAM metallopeptidase domain 9): PMID 15685193
- ANKRD13B (ankyrin repeat domain 13B): PMID 15685193
- ANKRD52 (ankyrin repeat domain 52): PMID 15685193
- ARHGEF3 (Rho guanine nucleotide exchange factor 3): PMID 15685193
- BAZ1A (bromodomain adjacent to zinc finger domain 1A): PMID 15685193
- C9orf78 (chromosome 9 open reading frame 78): PMID 15685193
- CD24 (CD24 molecule): PMID 15685193
- CD44 (CD44 molecule (IN blood group)): PMID 18193036, 19158933
- CD83 (CD83 molecule): PMID 15685193
- CDK19 (cyclin dependent kinase 19): PMID 15685193
- CENPF (centromere protein F): PMID 15685193
- CFL2 (cofilin 2): PMID 15685193
- CMTM4 (CKLF like MARVEL transmembrane domain containing 4): PMID 15685193
- CNOT6 (CCR4-NOT transcription complex subunit 6): PMID 15685193
- CYB5R4 (cytochrome b5 reductase 4): PMID 15685193
- FAM13B (family with sequence similarity 13 member B): PMID 15685193
- FITM2 (fat storage inducing transmembrane protein 2): PMID 15685193
- FYCO1 (FYVE and coiled-coil domain autophagy adaptor 1): PMID 15685193
- GBP3 (guanylate binding protein 3): PMID 15685193
- GLTP (glycolipid transfer protein): PMID 15685193
- GPSM2 (G protein signaling modulator 2): PMID 15685193
- HERPUD1 (homocysteine inducible ER protein with ubiquitin like domain 1): PMID 15685193
- HSPA14 (heat shock protein family A (Hsp70) member 14): PMID 15685193
- INSIG2 (insulin induced gene 2): PMID 15685193
- KDM1B (lysine demethylase 1B): PMID 15685193
- KIF23 (kinesin family member 23): PMID 15685193
- KLHL12 (kelch like family member 12): PMID 15685193
- LATS2 (large tumor suppressor kinase 2): PMID 16564011
- LMNB1 (lamin B1): PMID 15685193
- LUC7L2 (LUC7 like 2, pre-mRNA splicing factor): PMID 15685193
- MARCHF4 (membrane associated ring-CH-type finger 4): PMID 15685193
- MED28 (mediator complex subunit 28): PMID 15685193
- MICA (MHC class I polypeptide-related sequence A): PMID 15685193
- MKRN1 (makorin ring finger protein 1): PMID 15685193
- MYBL1 (MYB proto-oncogene like 1): PMID 15685193
- NIN (ninein): PMID 15685193
- NIPSNAP2 (nipsnap homolog 2): PMID 15685193
- NUP58 (nucleoporin 58): PMID 15685193
- PACRGL (parkin coregulated like): PMID 15685193
- PBK (PDZ binding kinase): PMID 15685193
- PCGF5 (polycomb group ring finger 5): PMID 15685193
- PDIK1L (PDLIM1 interacting kinase 1 like): PMID 15685193
- PHC2 (polyhomeotic homolog 2): PMID 15685193
- PRC1 (protein regulator of cytokinesis 1): PMID 15685193
- RECK (reversion inducing cysteine rich protein with kazal motifs): PMID 20154725
- RNF149 (ring finger protein 149): PMID 15685193
- RPIA (ribose 5-phosphate isomerase A): PMID 15685193
- SLC25A23 (solute carrier family 25 member 23): PMID 15685193
- SLC35F6 (solute carrier family 35 member F6): PMID 15685193
- SLC60A2 (solute carrier family 60 member 2): PMID 15685193
- STK4 (serine/threonine kinase 4): PMID 15685193
- STX11 (syntaxin 11): PMID 15685193
- TBC1D2 (TBC1 domain family member 2): PMID 15685193
- TEX30 (testis expressed 30): PMID 15685193
- TFAP4 (transcription factor AP-4): PMID 15685193
- TMEM14A (transmembrane protein 14A): PMID 15685193
- TMEM263 (transmembrane protein 263): PMID 15685193
- TMEM9B (TMEM9 domain family member B): PMID 15685193
- TNFAIP1 (TNF alpha induced protein 1): PMID 15685193
- TTC8 (tetratricopeptide repeat domain 8): PMID 15685193
- TUSC2 (tumor suppressor 2, mitochondrial calcium regulator): PMID 15685193
- UBXN1 (UBX domain protein 1): PMID 15685193
- USP12P1 (USP12 pseudogene 1): PMID 15685193
- VPS26A (VPS26 retromer complex component A): PMID 15685193
- ZHX1 (zinc fingers and homeoboxes 1): PMID 15685193
- ZNF226 (zinc finger protein 226): PMID 15685193

microRNA: hsa-miR-373
